# organism development variant

Organism: Caenorhabditis elegans
Source: WormBase phenotype annotations
Further genes annotated only to more specific terms: 5903

Any variation in the progression of a worm at any time from its fertilization to adulthood compared to control.

Genes whose perturbation gives this phenotype (520):
- nrde-1: (RNAi) WBPaper00031036
- R151.13 (ncRNA): (RNAi) WBPaper00031036
- rol-3: (RNAi) WBPaper00031036
- F14E5.2: (RNAi) WBPaper00031036
- C14B1.3 (F-box domain-containing protein): (RNAi) WBPaper00031036
- D1044.6: (RNAi) WBPaper00031036
- dsl-5: (RNAi) WBPaper00031036
- gpa-5: (RNAi) WBPaper00031036
- sem-4: (RNAi) WBPaper00031036
- Y92H12BL.1: (RNAi) WBPaper00025139
- rpl-6: (RNAi) WBPaper00031036
- pos-1: (RNAi) WBPaper00031036
- mom-1: (RNAi) WBPaper00031036
- R07E5.19: (RNAi) WBPaper00031036
- mrps-18C: (RNAi) WBPaper00031036
- rbm-26: (RNAi) WBPaper00025139
- F35H12.5: (RNAi) WBPaper00031036
- T25B9.5: (RNAi) WBPaper00031036
- sup-17 (Disintegrin and metalloproteinase domain-containing protein 10 homolog): (RNAi) WBPaper00031036
- ogt-1: (RNAi) WBPaper00031036
- daf-2: (RNAi) WBPaper00031036
- zhit-2: (RNAi) WBPaper00031036
- col-48: (RNAi) WBPaper00031036
- ZK418.13: (RNAi) WBPaper00031036
- C36A4.4: (RNAi) WBPaper00031036
- lin-39: (RNAi) WBPaper00031036
- let-756: (RNAi) WBPaper00031036
- F26A1.1: (RNAi) WBPaper00031036
- F22G12.4: (RNAi) WBPaper00031036
- egl-15: (RNAi) WBPaper00031036
- F37C12.10 (uncharacterized protein): (RNAi) WBPaper00031036
- syf-2: (RNAi) WBPaper00031036
- T04A8.7: (RNAi) WBPaper00031036
- hsp-16.11 (Heat shock protein Hsp-16.1/Hsp-16.11): (RNAi) WBPaper00031036
- daf-41: (RNAi) WBPaper00031036
- kin-9: (RNAi) WBPaper00031036
- vps-28: (RNAi) WBPaper00031036
- ZC155.4: (RNAi) WBPaper00031036
- fmi-1: (RNAi) WBPaper00031036
- lron-5: (RNAi) WBPaper00031036
- egas-3: (RNAi) WBPaper00031036
- K12H4.t1: (RNAi) WBPaper00031036
- Y64G10A.7 (Multiple epidermal growth factor-like domains protein 6): (RNAi) WBPaper00031036
- C54C6.11: (RNAi) WBPaper00031036
- K04G7.1: (RNAi) WBPaper00031036
- tig-2: (RNAi) WBPaper00031036
- dpy-8: (RNAi) WBPaper00031036
- msi-1: (RNAi) WBPaper00031036
- hira-1: (RNAi) WBPaper00031036
- gskl-2: (RNAi) WBPaper00031036
- mes-1: (RNAi) WBPaper00031036
- C45G9.9: (RNAi) WBPaper00031036
- nuo-4: (RNAi) WBPaper00031036
- par-3: (RNAi) WBPaper00031036
- spr-3: (RNAi) WBPaper00031036
- daf-14: (RNAi) WBPaper00031036
- sra-6: (RNAi) WBPaper00031036
- apr-1: (RNAi) WBPaper00031036
- Y38H6C.20: (RNAi) WBPaper00031036
- lin-7: (RNAi) WBPaper00031036
- R10E4.9: (RNAi) WBPaper00031036
- C35D10.12 (Methyltransferase type 11 domain-containing protein): (RNAi) WBPaper00031036
- sod-1: (RNAi) WBPaper00031036
- R10E4.3: (RNAi) WBPaper00031036
- lin-12: (RNAi) WBPaper00031036
- gld-1: (RNAi) WBPaper00031036
- adm-4: (RNAi) WBPaper00031036
- F09F7.5: (RNAi) WBPaper00031036
- emb-5: (RNAi) WBPaper00031036
- ceh-43: (RNAi) WBPaper00031036
- cki-1: (RNAi) WBPaper00031036
- pot-1: (RNAi) WBPaper00031036
- toc-1: (RNAi) WBPaper00031036
- rps-21: (RNAi) WBPaper00031036
- ulp-1: (RNAi) WBPaper00031036
- mup-4: (RNAi) WBPaper00031036
- hmp-2: (RNAi) WBPaper00031036
- R02F2.1: (RNAi) WBPaper00031036
- H14A12.3: (RNAi) WBPaper00031036
- cth-2: (allele) WBPaper00056452
- lin-44: (RNAi) WBPaper00031036
- bar-1: (RNAi) WBPaper00031036
- pal-1: (RNAi) WBPaper00031036
- nid-1: (RNAi) WBPaper00031036
- ZC395.4: (RNAi) WBPaper00031036
- F59F5.3: (RNAi) WBPaper00031036
- epi-1 (Laminin-like protein epi-1): (RNAi) WBPaper00031036
- C27F2.4: (RNAi) WBPaper00031036
- vps-4: (RNAi) WBPaper00031036
- depd-5: (RNAi) WBPaper00031036
- unc-130: (RNAi) WBPaper00031036
- clr-1: (RNAi) WBPaper00031036
- F56D2.3: (RNAi) WBPaper00031036
- unc-6: (RNAi) WBPaper00031036
- ver-4: (RNAi) WBPaper00031036
- nonu-1: (RNAi) WBPaper00031036
- C34C12.2: (RNAi) WBPaper00031036
- F26A1.9: (RNAi) WBPaper00031036
- bec-1: (RNAi) WBPaper00031036
- spd-2: (RNAi) WBPaper00031036
- R151.12: (RNAi) WBPaper00031036
- wdr-48: (RNAi) WBPaper00031036
- par-6: (RNAi) WBPaper00031036
- vtip-1: (RNAi) WBPaper00031036
- R07E5.7: (RNAi) WBPaper00031036
- tif-1A: (RNAi) WBPaper00031036
- mel-11 (cGMP-dependent protein kinase interacting domain-containing protein): (RNAi) WBPaper00031036
- ttx-3: (RNAi) WBPaper00031036
- mml-1 (BHLH domain-containing protein;Protein WBSCR14 homolog): (RNAi) WBPaper00031036
- lin-35: (RNAi) WBPaper00031036
- utp-11: (RNAi) WBPaper00031036
- sma-2: (RNAi) WBPaper00031036
- nhr-6: (RNAi) WBPaper00031036
- ZK1058.9: (RNAi) WBPaper00031036
- T20B12.5: (RNAi) WBPaper00031036
- dpy-22: (RNAi) WBPaper00031036
- mex-6: (RNAi) WBPaper00031036
- F54D8.6: (RNAi) WBPaper00031036
- cid-1: (RNAi) WBPaper00031036
- mog-5: (RNAi) WBPaper00031036
- trd-1: (RNAi) WBPaper00031036
- lin-3: (RNAi) WBPaper00031036
- psd-1: (RNAi) WBPaper00031036
- rplp-2.1: (RNAi) WBPaper00025139
- glrx-21: (RNAi) WBPaper00031036
- sos-1: (RNAi) WBPaper00031036
- dpy-10: (RNAi) WBPaper00031036
- rpsa-1: (RNAi) WBPaper00031036
- vps-32.1 (Charged multivesicular body protein 4b): (RNAi) WBPaper00031036
- sike-1: (RNAi) WBPaper00031036
- Y69E1A.3: (RNAi) WBPaper00031036
- gldi-11: (RNAi) WBPaper00031036
- plx-1: (RNAi) WBPaper00031036
- ego-1: (RNAi) WBPaper00031036
- tbp-1: (RNAi) WBPaper00031036
- mlc-3: (RNAi) WBPaper00031036
- vps-20: (RNAi) WBPaper00031036
- pan-1: (RNAi) WBPaper00031036
- let-502: (RNAi) WBPaper00031036
- lam-2: (RNAi) WBPaper00031036
- unc-53: (RNAi) WBPaper00031036
- vps-24: (RNAi) WBPaper00031036
- bli-2: (RNAi) WBPaper00031036
- mdf-1: (RNAi) WBPaper00031036
- T27E4.11: (RNAi) WBPaper00031036
- rilp-1: (RNAi) WBPaper00031036
- ckb-1: (RNAi) WBPaper00031036
- ced-4: (RNAi) WBPaper00031036
- C45G9.4: (RNAi) WBPaper00031036
- R144.3: (RNAi) WBPaper00031036
- irg-7: (RNAi) WBPaper00031036
- fipr-18: (RNAi) WBPaper00031036
- cdf-1: (RNAi) WBPaper00031036
- F59A2.5: (RNAi) WBPaper00031036
- atp-3: (RNAi) WBPaper00031036
- R151.1: (RNAi) WBPaper00031036
- pph-6: (RNAi) WBPaper00031036
- fkh-5: (RNAi) WBPaper00031036
- M117.3 (14-3-3 domain-containing protein): (RNAi) WBPaper00031036
- ugt-62: (RNAi) WBPaper00031036
- pdcd-2: (RNAi) WBPaper00031036
- cpb-2 (Cytoplasmic polyadenylation element-binding protein 2): (RNAi) WBPaper00031036
- mab-21: (RNAi) WBPaper00031036
- T27E4.12: (RNAi) WBPaper00031036
- cct-5: (RNAi) WBPaper00031036
- R31.2 (ANK_REP_REGION domain-containing protein;Ubiquitin-like domain-containing protein): (RNAi) WBPaper00031036
- F26A1.7 (Membrane transporter protein): (RNAi) WBPaper00031036
- spn-4: (RNAi) WBPaper00031036
- C35D10.5: (RNAi) WBPaper00031036
- nssp-29: (RNAi) WBPaper00031036
- hsp-75: (RNAi) WBPaper00031036
- rad-51: (RNAi) WBPaper00031036
- K01A11.1: (RNAi) WBPaper00031036
- metl-18: (RNAi) WBPaper00031036
- slc-25A42: (RNAi) WBPaper00031036
- lam-1: (RNAi) WBPaper00031036
- dsh-2 (DiSHevelled related): (RNAi) WBPaper00031036
- hlh-8: (RNAi) WBPaper00031036
- cdk-12: (RNAi) WBPaper00031036
- B0361.3: (RNAi) WBPaper00031036
- clpf-1: (RNAi) WBPaper00031036
- osm-1: (RNAi) WBPaper00031036
- sup-39: (RNAi) WBPaper00031036
- sel-7 (Putative transcription factor sel-7): (RNAi) WBPaper00031036
- tbb-2 (Tubulin beta-2 chain): (RNAi) WBPaper00031036
- scd-2: (RNAi) WBPaper00031036
- sel-9: (RNAi) WBPaper00031036
- brc-1 (Breast cancer type 1 susceptibility protein homolog;RING-type E3 ubiquitin transferase BRCA1): (RNAi) WBPaper00031036
- mom-2: (RNAi) WBPaper00031036
- egas-4: (RNAi) WBPaper00031036
- mrps-34: (RNAi) WBPaper00031036
- icd-1: (RNAi) WBPaper00031036
- alkb-8: (RNAi) WBPaper00031036
- dao-3: (RNAi) WBPaper00031036
- lgc-50: (RNAi) WBPaper00031036
- ftn-2: (RNAi) WBPaper00031036
- dph-1: (RNAi) WBPaper00031036
- hach-1 (3-hydroxyisobutyryl-CoA hydrolase, mitochondrial): (RNAi) WBPaper00031036
- sdz-19: (RNAi) WBPaper00031036
- scd-1: (RNAi) WBPaper00031036
- gtnt-49: (RNAi) WBPaper00031036
- tftc-5: (RNAi) WBPaper00031036
- chk-1: (RNAi) WBPaper00031036
- pie-1 (Pharynx and intestine in excess protein 1): (RNAi) WBPaper00031036
- lrp-1: (RNAi) WBPaper00031036
- sax-3: (RNAi) WBPaper00031036
- exos-9: (RNAi) WBPaper00031036
- gap-2: (RNAi) WBPaper00031036
- gop-3: (RNAi) WBPaper00031036
- gsk-3 (Glycogen synthase kinase-3): (RNAi) WBPaper00031036
- sel-8: (RNAi) WBPaper00031036
- snpc-3.4: (RNAi) WBPaper00031036
- cye-1: (RNAi) WBPaper00031036
- ipp-5: (RNAi) WBPaper00031036
- sel-10: (RNAi) WBPaper00031036
- oma-2: (RNAi) WBPaper00031036
- ndus-8: (RNAi) WBPaper00031036
- sel-12: (RNAi) WBPaper00031036
- pqn-29: (RNAi) WBPaper00031036
- moc-6 (Molybdopterin synthase sulfur carrier subunit): (RNAi) WBPaper00031036
- let-355: (RNAi) WBPaper00025139
- sftb-1: (RNAi) WBPaper00031036
- unc-79: (RNAi) WBPaper00031036
- unc-93: (RNAi) WBPaper00031036
- daf-18: (RNAi) WBPaper00031036
- C37A5.11: (RNAi) WBPaper00031036
- lin-40: (RNAi) WBPaper00031036
- old-1: (RNAi) WBPaper00031036
- akt-1: (RNAi) WBPaper00031036
- ddr-2: (RNAi) WBPaper00031036
- pdi-1: (RNAi) WBPaper00031036
- lin-25: (RNAi) WBPaper00031036
- C45G9.10: (RNAi) WBPaper00031036
- ksr-1: (RNAi) WBPaper00031036
- arx-6: (RNAi) WBPaper00031036
- Y44F5A.1: (RNAi) WBPaper00031036
- ets-6 (Lin-15A/B-like domain-containing protein): (RNAi) WBPaper00031036
- rnr-2: (RNAi) WBPaper00031036
- C35D10.7: (RNAi) WBPaper00031036
- mrt-2: (RNAi) WBPaper00031036
- tost-1: (RNAi) WBPaper00031036
- F34D10.4 (C2H2-type domain-containing protein): (RNAi) WBPaper00031036
- eor-2: (RNAi) WBPaper00031036
- rars-1: (RNAi) WBPaper00031036
- mex-5: (RNAi) WBPaper00031036
- aph-1: (RNAi) WBPaper00031036
- glh-1: (RNAi) WBPaper00031036
- efn-3: (RNAi) WBPaper00031036
- ZK418.7: (RNAi) WBPaper00031036
- mcm-5: (RNAi) WBPaper00031036
- gex-5: (RNAi) WBPaper00031036
- max-1: (RNAi) WBPaper00031036
- set-2: (RNAi) WBPaper00031036
- B0198.3: (RNAi) WBPaper00031036
- lag-1: (RNAi) WBPaper00031036
- unc-40: (RNAi) WBPaper00031036
- pha-4: (RNAi) WBPaper00031036
- lcmt-1: (RNAi) WBPaper00031036
- C35D10.6 (NADP-dependent oxidoreductase domain-containing protein): (RNAi) WBPaper00031036
- lab-2: (RNAi) WBPaper00031036
- mei-2: (RNAi) WBPaper00031036
- atrn-1: (RNAi) WBPaper00031036
- F26E4.14: (RNAi) WBPaper00031036
- rbr-2: (RNAi) WBPaper00031036
- zyg-9 (Zygote defective protein 9): (RNAi) WBPaper00031036
- pcf-11: (RNAi) WBPaper00031036
- C46F11.4: (RNAi) WBPaper00031036
- pax-3: (RNAi) WBPaper00031036
- golg-4: (RNAi) WBPaper00031036
- paa-1: (RNAi) WBPaper00031036
- T27E4.22: (RNAi) WBPaper00031036
- atn-1: (RNAi) WBPaper00031036
- mec-9 (Kunitz/Bovine pancreatic trypsin inhibitor domain protein): (RNAi) WBPaper00031036
- npr-15: (RNAi) WBPaper00031036
- sma-6: (RNAi) WBPaper00031036
- mom-5: (RNAi) WBPaper00031036
- mtm-3: (RNAi) WBPaper00031036
- ckb-2: (RNAi) WBPaper00031036
- tra-2: (RNAi) WBPaper00031036
- prp-19 (Pre-mRNA-processing factor 19): (RNAi) WBPaper00031036
- unc-62: (RNAi) WBPaper00031036
- soc-2: (RNAi) WBPaper00031036
- cdc-25.1: (RNAi) WBPaper00031036
- ten-1: (RNAi) WBPaper00031036
- plc-1: (RNAi) WBPaper00031036
- mmab-1 (Corrinoid adenosyltransferase MMAB): (RNAi) WBPaper00031036
- vps-25: (RNAi) WBPaper00031036
- C34C12.8: (RNAi) WBPaper00031036
- gars-1: (RNAi) WBPaper00031036
- dpy-2: (RNAi) WBPaper00031036
- pros-1: (RNAi) WBPaper00031036
- sip-1: (RNAi) WBPaper00031036
- lias-1: (RNAi) WBPaper00031036
- osm-6: (RNAi) WBPaper00031036
- F48E8.3: (RNAi) WBPaper00031036
- hda-1: (RNAi) WBPaper00031036
- ptp-3 (Tyrosine-protein phosphatase Lar-like;protein-tyrosine-phosphatase): (RNAi) WBPaper00031036
- dbl-1: (RNAi) WBPaper00031036
- vps-22: (RNAi) WBPaper00031036
- sli-1: (RNAi) WBPaper00031036
- pry-1: (RNAi) WBPaper00031036
- pitp-1: (RNAi) WBPaper00031036
- R02F2.5: (RNAi) WBPaper00031036
- dhs-9: (RNAi) WBPaper00031036
- mrpl-21: (RNAi) WBPaper00031036
- fum-1: (RNAi) WBPaper00031036
- B0393.5: (RNAi) WBPaper00031036
- git-1: (allele) WBPaper00038193
- fog-3 (Anti-proliferative protein domain-containing protein): (RNAi) WBPaper00031036
- tmem-131: (RNAi) WBPaper00031036
- morc-1: (RNAi) WBPaper00031036
- T15B12.2: (RNAi) WBPaper00031036
- sur-2: (RNAi) WBPaper00031036
- pars-1: (RNAi) WBPaper00031036
- F37A8.2: (RNAi) WBPaper00031036
- nex-1: (RNAi) WBPaper00031036
- asb-1: (RNAi) WBPaper00031036
- xbx-5 (X-BoX promoter element regulated): (RNAi) WBPaper00031036
- bug-1: (RNAi) WBPaper00031036
- arcp-1: (RNAi) WBPaper00031036
- mog-4: (RNAi) WBPaper00031036
- mdt-11: (RNAi) WBPaper00031036
- flor-1: (RNAi) WBPaper00031036
- F08H9.11: (RNAi) WBPaper00031036
- ist-1: (RNAi) WBPaper00031036
- klp-6: (RNAi) WBPaper00031036
- ykt-6: (RNAi) WBPaper00031036
- vab-19 (ANK_REP_REGION domain-containing protein): (RNAi) WBPaper00031036
- C16C10.1: (RNAi) WBPaper00031036
- ins-17: (RNAi) WBPaper00031036
- fipr-19: (RNAi) WBPaper00031036
- yju-2: (RNAi) WBPaper00031036
- lin-29: (RNAi) WBPaper00031036
- dsl-3: (RNAi) WBPaper00031036
- pdi-2: (RNAi) WBPaper00031036
- rrp-8: (RNAi) WBPaper00025139
- gro-1 (C2H2-type domain-containing protein): (RNAi) WBPaper00031036
- spr-1: (RNAi) WBPaper00031036
- kin-15: (RNAi) WBPaper00031036
- thoc-5: (RNAi) WBPaper00031036
- cpb-3: (RNAi) WBPaper00031036
- ndab-2: (RNAi) WBPaper00031036
- C35D10.8: (RNAi) WBPaper00031036
- par-5: (RNAi) WBPaper00031036
- rpb-2: (RNAi) WBPaper00031036
- rad-50: (RNAi) WBPaper00031036
- nhr-9: (RNAi) WBPaper00031036
- ula-1: (RNAi) WBPaper00031036
- sqt-1: (RNAi) WBPaper00031036
- ucr-1 (Cytochrome b-c1 complex subunit 1, mitochondrial;Peptidase M16 C-terminal domain-containing protein): (RNAi) WBPaper00031036
- crb-1: (RNAi) WBPaper00031036
- grl-22: (RNAi) WBPaper00031036
- daf-11: (RNAi) WBPaper00031036
- C28A5.t2: (RNAi) WBPaper00031036
- F40G12.14: (RNAi) WBPaper00031036
- rpl-3: (RNAi) WBPaper00031036
- aph-2: (RNAi) WBPaper00031036
- che-3: (RNAi) WBPaper00031036
- dcn-1: (RNAi) WBPaper00031036
- mpk-1: (RNAi) WBPaper00031036
- W06F12.3: (RNAi) WBPaper00031036
- che-2: (RNAi) WBPaper00031036
- C35D10.1: (RNAi) WBPaper00031036
- ntl-9: (RNAi) WBPaper00031036
- afd-1: (RNAi) WBPaper00031036
- hsp-16.1: (RNAi) WBPaper00031036
- pak-1: (allele) WBPaper00038193
- npp-9: (RNAi) WBPaper00031036
- pat-3: (RNAi) WBPaper00031036
- M01F1.8 (Lipoprotein;VWFD domain-containing protein): (RNAi) WBPaper00031036
- rpb-8: (RNAi) WBPaper00031036
- atp-2: (RNAi) WBPaper00031036
- F54E7.10: (RNAi) WBPaper00031036
- evl-14: (RNAi) WBPaper00031036
- sumv-1: (RNAi) WBPaper00031036
- C46F11.5: (RNAi) WBPaper00031036
- lam-3: (RNAi) WBPaper00031036
- ZK418.5: (RNAi) WBPaper00031036
- C07H6.10: (RNAi) WBPaper00031036
- kin-30: (RNAi) WBPaper00031036
- cox-5B: (RNAi) WBPaper00031036
- F56C9.3: (RNAi) WBPaper00031036
- wip-1: (RNAi) WBPaper00031036
- smc-4: (RNAi) WBPaper00031036
- pup-2: (RNAi) WBPaper00031036
- F56D2.2: (RNAi) WBPaper00031036
- lag-2: (RNAi) WBPaper00031036
- hse-5: (RNAi) WBPaper00031036
- bra-1: (RNAi) WBPaper00031036
- cfim-1: (RNAi) WBPaper00031036
- cgh-1: (RNAi) WBPaper00031036
- hmg-4: (RNAi) WBPaper00031036
- daf-12: (RNAi) WBPaper00031036
- xbp-1: (RNAi) WBPaper00031036
- dsl-6: (RNAi) WBPaper00031036
- his-69: (RNAi) WBPaper00031036
- cyc-1: (RNAi) WBPaper00031036
- prx-5 (TPR_REGION domain-containing protein): (RNAi) WBPaper00031036
- emb-30: (RNAi) WBPaper00031036
- B0361.9: (RNAi) WBPaper00031036
- vps-36: (RNAi) WBPaper00031036
- magu-2: (RNAi) WBPaper00031036
- fem-1: (RNAi) WBPaper00031036
- cnnm-5: (RNAi) WBPaper00031036
- hmgr-1: (RNAi) WBPaper00031036
- rme-2: (RNAi) WBPaper00031036
- sop-2 (Polycomb protein sop-2;SAM domain-containing protein): (RNAi) WBPaper00031036
- akap-17A: (RNAi) WBPaper00031036
- hsf-1: (RNAi) WBPaper00031036
- nspg-6: (RNAi) WBPaper00031036
- let-363: (RNAi) WBPaper00031036
- T20B12.3: (RNAi) WBPaper00031036
- gop-2: (RNAi) WBPaper00031036
- F08F8.10: (RNAi) WBPaper00031036
- R07E5.11: (RNAi) WBPaper00031036
- F54E7.11: (RNAi) WBPaper00031036
- itr-1: (RNAi) WBPaper00031036
- C45B2.10: (allele) WBPaper00038193
- T27E4.10: (RNAi) WBPaper00031036
- daf-9: (RNAi) WBPaper00031036
- lsm-7 (U6 snRNA-associated Sm-like protein LSm7): (RNAi) WBPaper00025139
- F35G12.7 (Divalent-cation tolerance protein CutA): (RNAi) WBPaper00031036
- let-60: (RNAi) WBPaper00031036
- Y54G11A.17 (L51_S25_CI-B8 domain-containing protein): (RNAi) WBPaper00031036
- mog-3: (RNAi) WBPaper00031036
- K10D2.5: (RNAi) WBPaper00031036
- emb-8: (RNAi) WBPaper00031036
- hmg-1.2: (RNAi) WBPaper00031036
- amx-1: (RNAi) WBPaper00031036
- sdz-23: (RNAi) WBPaper00031036
- clec-78: (RNAi) WBPaper00031036
- kin-19: (RNAi) WBPaper00031036
- sorf-2: (RNAi) WBPaper00031036
- hpd-1: (RNAi) WBPaper00031036
- R151.11: (RNAi) WBPaper00031036
- skn-1: (RNAi) WBPaper00031036
- rgl-1: (RNAi) WBPaper00031036
- ikb-1: (RNAi) WBPaper00031036
- Y47G6A.5: (RNAi) WBPaper00031036
- syx-16: (RNAi) WBPaper00031036
- C27F2.10: (RNAi) WBPaper00031036
- dsl-7 (Delta-like protein): (RNAi) WBPaper00031036
- rpl-37.1 (Ribosomal protein L37): (RNAi) WBPaper00031036
- efn-4: (RNAi) WBPaper00031036
- mig-5: (RNAi) WBPaper00031036
- hpr-17 (uncharacterized protein): (RNAi) WBPaper00031036
- spot-1: (RNAi) WBPaper00031036
- F54D5.5 (uncharacterized protein): (RNAi) WBPaper00031036
- K01A11.t1: (RNAi) WBPaper00031036
- F56C9.8: (RNAi) WBPaper00031036
- C05D2.8: (RNAi) WBPaper00031036
- unc-52: (RNAi) WBPaper00031036
- acy-3: (RNAi) WBPaper00031036
- B0280.9: (RNAi) WBPaper00031036
- mua-3 (Transmembrane cell adhesion receptor mua-3): (RNAi) WBPaper00031036
- nifk-1: (RNAi) WBPaper00031036
- sax-2: (RNAi) WBPaper00031036
- tir-1: (RNAi) WBPaper00031036
- T24C12.4: (RNAi) WBPaper00031036
- lin-37 (uncharacterized protein): (RNAi) WBPaper00031036
- rpl-37.2: (RNAi) WBPaper00031036
- odr-1: (RNAi) WBPaper00031036
- rps-14: (RNAi) WBPaper00031036
- T14B4.19: (RNAi) WBPaper00031036
- wwp-1: (RNAi) WBPaper00004240
- ckb-3: (RNAi) WBPaper00031036
- R02F2.7: (RNAi) WBPaper00031036
- cri-3: (RNAi) WBPaper00031036
- rpc-2: (RNAi) WBPaper00031036
- egl-27: (RNAi) WBPaper00031036
- unc-119: (RNAi) WBPaper00031036
- fkb-4: (RNAi) WBPaper00031036
- pnk-1: (RNAi) WBPaper00031036
- C35D10.10: (RNAi) WBPaper00031036
- szy-2: (RNAi) WBPaper00031036
- mre-11 (Double-strand break repair protein mre-11): (RNAi) WBPaper00031036
- snfc-5: (RNAi) WBPaper00031036
- dpy-7: (RNAi) WBPaper00031036
- rop-1: (RNAi) WBPaper00031036
- egl-18: (RNAi) WBPaper00031036
- F35G12.5: (RNAi) WBPaper00031036
- smo-1: (RNAi) WBPaper00031036
- W03A5.1 (Protein kinase domain-containing protein): (RNAi) WBPaper00031036
- mel-28: (RNAi) WBPaper00031036
- sem-5: (RNAi) WBPaper00031036
- ztf-8: (RNAi) WBPaper00031036
- pop-1 (Protein pop-1): (RNAi) WBPaper00031036
- unc-73: (RNAi) WBPaper00031036
- ccdc-55: (RNAi) WBPaper00031036
- F37C12.14: (RNAi) WBPaper00031036
- metl-6: (RNAi) WBPaper00031036
- sur-6 (Serine/threonine-protein phosphatase 2A regulatory subunit sur-6): (RNAi) WBPaper00031036
- B0252.1: (RNAi) WBPaper00031036
- T20F5.6: (RNAi) WBPaper00031036
- ppm-2: (RNAi) WBPaper00031036
- F26A1.8: (RNAi) WBPaper00031036
- R08E3.3: (RNAi) WBPaper00031036
- gldi-5: (RNAi) WBPaper00031036
- rnp-4: (RNAi) WBPaper00031036
- mex-3: (RNAi) WBPaper00031036
- par-2: (RNAi) WBPaper00031036
- F37C12.21: (RNAi) WBPaper00031036
- mek-2: (RNAi) WBPaper00031036
- dab-1: (RNAi) WBPaper00031036
- daf-4 (Cell surface receptor daf-4;Serine/threonine-protein kinase receptor;receptor protein serine/threonine kinase): (RNAi) WBPaper00031036
- tag-243: (RNAi) WBPaper00031036
- T20B12.7: (RNAi) WBPaper00031036
- lars-1: (RNAi) WBPaper00031036
- pfd-5: (RNAi) WBPaper00031036
- F11D5.5 (MFS domain-containing protein): (RNAi) WBPaper00031036
- R02F2.8: (RNAi) WBPaper00031036
- B0284.3: (RNAi) WBPaper00031036
- cav-1 (Caveolin;Caveolin-1): (RNAi) WBPaper00031036
- did-2: (RNAi) WBPaper00031036
- vab-1: (RNAi) WBPaper00031036
- mrpl-16: (RNAi) WBPaper00031036
- dpy-27: (RNAi) WBPaper00031036
- tbx-2: (RNAi) WBPaper00031036
- rps-12: (RNAi) WBPaper00031036
- F40G12.13: (RNAi) WBPaper00031036

Identifier: WBPhenotype:0000531
Parent terms: is a development phenotype
Child terms with annotated genes: developmental timing variant (2195); postembryonic development variant (2311); lethal (5167); progeny variant (812); body region development variant (64); organism segment development variant (47); embryonic development variant (3661); sexually dimorphic development variant (194); subviable (1); cell number variant (455)
